GO term: response to antibiotic
Species: Sus scrofa
Database: Gene Ontology annotations
Description: Any process that results in a change in state or activity of a cell or an organism (in terms of movement, secretion, enzyme production, gene expression, etc.) as a result of an antibiotic stimulus. An antibiotic is a chemical substance produced by a microorganism which has the capacity to inhibit the growth of or to kill other microorganisms.
Identifier: GO:0046677
Parent terms: is a response to chemical
Child terms with annotated genes: response to trichostatin A (1); cellular response to antibiotic (1)
Aspect: biological process
Evidence codes: IEA electronic annotation; ISS sequence or structural similarity

Genes annotated directly (2):
- HSP90AA1 (heat shock protein 90 alpha family class A member 1): involved in, ISS
- HYAL1 (hyaluronidase 1): involved in, IEA; ISS

Genes annotated directly: involved in, IEA (5):
HPSE, HYAL2, MDM2, VPS54, ZC3H8

Further genes annotated to more specific terms (1):
MEF2C
